Phenotype: FYPO:0010067
Species: Schizosaccharomyces pombe
Database: PomBase single-locus phenotype annotations
Identifier: FYPO:0010067

Genes whose perturbation gives this phenotype (1):
- rik1 (CLRC ubiquitin ligase complex WD repeat protein Rik1): rik1delta (deletion, Chromatin immunoprecipitation experiment) PMID:41786738
